Organism: Danio rerio
Source: ZFIN single-gene phenotypes, by affected structure or process
Aspect: zebrafish anatomy

Genes whose perturbation gives this phenotype (5):
- col14a1a (collagen, type XIV, alpha 1a): (broken) WT + MO1-col14a1a ZDB-PUB-130125-10
- col1a2 (collagen, type I, alpha 2): (decreased thickness) col1a2<sa17981/sa17981> ZDB-PUB-180808-7
- eda (ectodysplasin A): (absent) eda<dt1261/dt1261>; b1212Tg; ia5Tg (AB) ZDB-PUB-180718-7
- kl (klotho): (necrotic) kl<zf3212/zf3212> (TU) ZDB-PUB-190912-13; (vasculature mineralized) kl<zf3212/zf3212> (TU) ZDB-PUB-190912-13
- ltbp1 (latent transforming growth factor beta binding protein 1): (Collagen disorganized) ltbp1<cmg67/cmg67> ZDB-PUB-210516-3; (collagen fibril organization decreased process quality) ltbp1<cmg67/cmg67> ZDB-PUB-210516-3; (Collagen disorganized) ltbp1<cmg76/cmg76> ZDB-PUB-210516-3; 1 more

Further genes annotated to more specific terms (75):
adgra2, asip1, b3galt6, celsr1a, chd7, csf1ra, csf1rb, dio2, edar, elna, erbb3b, fgf20a, fgfr1a, fgfr3, gdf6a, gh1, gpr137ba, insra, kita, lrp5, ltk, mafbb, prkcz, sh3pxd2b, snap29,
thrab, tpo, tshba, twist2, unm_mh18, unm_t301021, unm_t30357, unm_t30358, unm_t30434, unm_t30435, unm_t30436, unm_t30439, unm_t30452, unm_t30454, unm_t30455, unm_t30531, unm_t30532, unm_t30535, unm_t30536, unm_t30606, unm_t30610, unm_t30622, unm_t30623, unm_t30624, unm_t30626,
unm_t30631, unm_t30722, unm_t30723, unm_t30725, unm_t30729, unm_t30730, unm_t30731, unm_t30732, unm_t30736, unm_t30738, unm_t30740, unm_t30753, unm_t30754, unm_t30780, unm_t30781, unm_t30839, unm_t30955, unm_t31022, unm_t31144, unm_t31246, unm_t31248, unm_t31273, unm_t31393, unm_t31534, waslb

Phenotype: dermis
A collagenous layer of the skin subjacent to the epidermis and covering the hypodermis. It contains various types of cells (e.g. fibroblasts, pigment cells, nerve, blood vessels and scales.
Identifier: ZFA:0001119
Parent terms: is a anatomical entity; is a multi-tissue structure; part of integument
Child terms with annotated genes: dermal deep region (1); dermal superficial region (74); scale primordium (5)
